Phenotype: abolished VLP localization to nucleus during vegetative growth
Species: Schizosaccharomyces pombe
Database: PomBase single-locus phenotype annotations
Description: A cell phenotype observed in the vegetative growth phase of the life cycle in which the localization of retrotransposon nucleocapsid complexes (also called virus-like particles, VLPs) to the nucleus is abolished.
Identifier: FYPO:0003910
Synonyms: abolished retrotransposon nucleocapsid localization to nucleus during vegetative growth; abolished virus-like particle localization to nucleus during vegetative growth; abolished VLP localisation to nucleus during vegetative growth; abolished VLP localization in nucleus during vegetative growth; VLP localization to nucleus abolished during vegetative growth
Parent terms: is a abolished protein localization to nucleus during vegetative growth

Genes whose perturbation gives this phenotype (1):
- nup124 (nucleoporin Nup124): nup124-1 (partial_amino_acid_deletion, Not assayed or wild type, cell growth assay) PMID:10409764
